regulation of oligodendrocyte progenitor proliferation (GO:0070445)
Danio rerio, FishEnrichr library GO Biological Process GeneRIF Predicted zscore

Set type: genes predicted for the term from their co-expression with genes already linked to it

Genes (90):
abrab, adgra2, ahr2, akt2, atf6, cad, cd2ap, cdh5, cdx1a, cdx4, cemip2, col12a1b, crabp2b, crb3a, csrp1a, dag1, dusp6, dysf, ednraa, eng, erbb2, erbb3a, fbn3, fermt2, flna,
fn1a, foxc1b, frem1b, gli2b, greb1, heatr1, hmcn2, hspg2, igf1ra, igf2bp1, il6st, inppl1a, itgb1a, jam3b, kdm6ba, kdr, klf2a, lama1, lamb1a, lef1, lrp5, ltbp3, macf1a, mmp14b, mmp15b,
msgn1, mul2, musk, myh10, myo18ab, myo1cb, myod1, nfkb1, notch1b, pard6gb, pax3a, pdgfra, pdgfrb, pdlim5a, plod1a, plxnb2a.1, ppp2r3a, prdm5, prpf8, quob, robo4, rock2a, sox10, sox9a, sox9b,
spns2, spry4, srgap2, stat3, stat6, sulf1, tfap2c, tgfb1a, tll1, vclb, vps39, wnt5b, yap1, zdhhc16a, zeb1b
